microRNA set: PRPF38B
Species: Homo sapiens
Database: miEAA, NPInter mature

microRNAs (57):
- hsa-miR-101-3p
- hsa-miR-1251-5p
- hsa-miR-1252-5p
- hsa-miR-1257
- hsa-miR-1270
- hsa-miR-1276
- hsa-miR-1277-3p
- hsa-miR-1297
- hsa-miR-1305
- hsa-miR-1323
- hsa-miR-139-3p
- hsa-miR-144-3p
- hsa-miR-155-3p
- hsa-miR-187-3p
- hsa-miR-194-5p
- hsa-miR-204-5p
- hsa-miR-2053
- hsa-miR-211-5p
- hsa-miR-2115-3p
- hsa-miR-22-3p
- hsa-miR-222-3p
- hsa-miR-3123
- hsa-miR-3143
- hsa-miR-3148
- hsa-miR-3183
- hsa-miR-3192-5p
- hsa-miR-335-3p
- hsa-miR-34c-5p
- hsa-miR-379-3p
- hsa-miR-410-3p
- hsa-miR-411-3p
- hsa-miR-4297
- hsa-miR-4318
- hsa-miR-4458
- hsa-miR-4500
- hsa-miR-455-3p
- hsa-miR-494-3p
- hsa-miR-499a-3p
- hsa-miR-548a-3p
- hsa-miR-548d-3p
- hsa-miR-548e-3p
- hsa-miR-548f-3p
- hsa-miR-548m
- hsa-miR-548o-3p
- hsa-miR-548x-3p
- hsa-miR-570-3p
- hsa-miR-580-3p
- hsa-miR-590-3p
- hsa-miR-595
- hsa-miR-607
- hsa-miR-620
- hsa-miR-7-2-3p
- hsa-miR-802
- hsa-miR-877-3p
- hsa-miR-892a
- hsa-miR-936
- hsa-miR-98-5p
